Organism: Xenopus tropicalis
Source: Gene Ontology annotations
Aspect: biological process
Evidence codes: IBA biological aspect of ancestor

Genes annotated directly: involved in, IBA (5):
- bco2 (beta-carotene oxygenase 2)
- bco1 (beta-carotene oxygenase 1)
- rdh13 (retinol dehydrogenase 13 (all-trans/9-cis))
- bco2l (Putative ortholog of beta,beta-carotene 9',10'-dioxygenase (EC 1.14.99.-) (Beta-carotene dioxygenase 2) (B-diox-II), 1 of 1)
- rpe65

GO term: retinal metabolic process
The chemical reactions and pathways involving retinal, a compound that plays an important role in the visual process in most vertebrates. In the retina, retinal combines with opsins to form visual pigments. Retinal is one of the forms of vitamin A.
Identifier: GO:0042574
Synonyms: retinal metabolism; retinaldehyde metabolic process; retinaldehyde metabolism
Parent terms: is a retinoid metabolic process; is a aldehyde metabolic process; is a olefinic compound metabolic process
